Organism: Mus musculus
Source: miEAA, miRWalk GO mature

microRNAs (10):
mmu-miR-301b-3p, mmu-miR-19b-3p, mmu-miR-149-5p, mmu-miR-340-5p, mmu-mir-29a, mmu-miR-26a-5p, mmu-miR-297a-5p, mmu-miR-24-3p, mmu-miR-15a-5p, mmu-miR-425-5p

microRNA set: GO0010459 negative regulation of heart rate
